microRNA set: GO0008301 dna binding bending
Species: Mus musculus
Database: miEAA, miRWalk GO mature

microRNAs (28):
mmu-miR-124-3p, mmu-miR-128-3p, mmu-miR-136-5p, mmu-miR-139-5p, mmu-miR-149-5p, mmu-miR-15a-5p, mmu-miR-17-5p, mmu-miR-181a-5p, mmu-miR-190a-5p, mmu-miR-196a-5p, mmu-miR-19b-3p, mmu-miR-219a-5p, mmu-miR-223-3p, mmu-miR-24-3p, mmu-miR-26a-5p, mmu-miR-26b-5p, mmu-miR-297a-5p, mmu-miR-301b-3p, mmu-miR-340-5p, mmu-miR-34a-5p, mmu-miR-34b-5p, mmu-miR-425-5p, mmu-miR-471-5p, mmu-miR-486a-5p, mmu-miR-541-5p,
mmu-miR-758-3p, mmu-miR-7b-5p, mmu-miR-9-5p
